GO term: intracellular copper ion homeostasis
Species: Caenorhabditis elegans
Database: Gene Ontology annotations
Description: A homeostatic process involved in the maintenance of a steady state level of copper ions within a cell.
Identifier: GO:0006878
Synonyms: cellular copper ion homeostasis
Parent terms: is a intracellular monoatomic cation homeostasis; is a copper ion homeostasis
Aspect: biological process
Evidence codes: IEA electronic annotation

Genes annotated directly (1):
- sco-1 (Thioredoxin domain-containing protein): involved in, IEA
